GO term: axo-dendritic protein transport
Species: Macaca mulatta
Database: Gene Ontology annotations
Description: The directed movement of proteins along microtubules in neuron projections.
Identifier: GO:0099640
Parent terms: is a axo-dendritic transport; is a protein transport along microtubule
Child terms with annotated genes: anterograde axonal protein transport (4); retrograde axonal protein transport (2)
Aspect: biological process
Evidence codes: IEA electronic annotation

Genes annotated directly (2):
- BLOC1S6 (biogenesis of lysosomal organelles complex 1 subunit 6): involved in, IEA
- MECP2 (methyl-CpG binding protein 2): involved in, IEA

Further genes annotated to more specific terms (4):
DLG2 HSPB1 MAP1A NETO1
